Disease: isolated growth hormone deficiency
Species: Xenopus tropicalis
Database: Alliance of Genome Resources disease annotations
Description: A hypopituitarism characterized by abnormally low levels, absence or impaired function of growth hormone in the absence of abnormalities in other pituitary hormones.
Identifier: DOID:0060870
Synonyms: congenital IGHD; congenital isolated GH deficiency; congenital isolated growth hormone deficiency; familial isolated growth hormone deficiency; Growth Hormone Deficiency Dwarfism; Hypophysial Dwarf
Parent terms: is a Dwarfism; is a Endocrine Bone Diseases; is a hypopituitarism
Child terms with annotated genes: isolated growth hormone deficiency type II (1); isolated growth hormone deficiency type IA (1); isolated growth hormone deficiency type IB (1); isolated growth hormone deficiency type III (1); combined or isolated pituitary growth hormone deficiency 7 (1)
Evidence codes: IEA electronic annotation

Associated genes (7):
- gh2 (growth hormone 2): implicated via orthology, IEA based on GH1 (Hsa), Gh1 (Rno)
- ghr (growth hormone receptor): implicated via orthology, IEA based on GHR (Hsa)
- ghsr (growth hormone secretagogue receptor): implicated via orthology, IEA based on GHSR (Hsa) | marker via orthology, IEA based on Ghsr (Rno)
- igfals (insulin like growth factor binding protein acid labile subunit): marker via orthology, IEA based on IGFALS (Hsa)
- sox3 (SRY-box 3): implicated via orthology, IEA based on SOX3 (Hsa)
- spag17 (sperm associated antigen 17): implicated via orthology, IEA based on SPAG17 (Hsa)
- tg (thyroglobulin): implicated via orthology, IEA based on Tg (Rno)

Further genes annotated to more specific terms (2):
- btk (Bruton tyrosine kinase)
- rnpc3 (RNA binding region (RNP1, RRM) containing 3)
